Organism: Homo sapiens
Source: Enrichr library ARCHS4 TFs Coexp
Set type: genes whose expression correlates most with the named gene across public RNA-seq samples
Resource: http://amp.pharm.mssm.edu/archs4

Genes (299):
HELB, ANKRD20A8P, RP11-1023L17.1, TBL1Y, PRSS54, GLIPR1L2, B4GALNT2, CC2D2B, AC024560.3, ABHD18, AKR1B15, DDHD1, FOXL2NB, CSPG4P12, RBM28, RP11-420K10.1, TRIP11, SYNGR4, SLC39A9, SMURF2P1, RP11-460G11.2, RP11-381O7.3, KIAA1328, RP11-536C10.3, RP11-484L7.2,
EPPIN, HBP1, FAM47E, TTC34, HEATR1, ARHGAP11B, RP11-307A17.2, AP002962.1, TMX2, SPATA6L, SHC4, MRM2, RP11-430C7.2, SPTLC3, TMEM236, NPAP1, MTRFR, NPM1P24, NXNL2, FGGY, MYORG, EFHC1, ZNF773, MOB1B, APOL4,
ASB3, TEX9, KIN, SULT1C5P, ABCA9, PUS7L, ATP9B, HTN1, FGF13, ZNF136, SAR1B, HLA-L, KRT222, AP000925.2, TLCD5, ZDHHC15, ANKRD20A3P, CCDC144BP, FNDC3A, OLA1P3, AC080125.1, ACP6, ASTN2, MRPL3, DMAC2L,
CTD-2554C21.2, RDH16, BLOC1S6, BX004987.1, AL354822.1, FAM241A, GSTO2, WDR5B, UTS2B, RP11-308D16.2, TET2, ZNF780A, ZNF587B, RP11-124L9.2, REDIC1, WHAMMP3, FRK, POTEC, MEF2A, CCDC30, RP11-313M3.1, DIABLO, ZNF670-ZNF695, RP11-386I23.1, ARHGAP28,
CTD-2311M21.2, ZNF667, ODF2L, ANKRD18A, BMS1P17, MMAA, ZNF471, MYO5BP2, KATNA1, CNTNAP3B, ANKEF1, WWOX, FSIP2, SLC14A2, CCDC171, CCDC148, GALR1, PCM1, DELEC1, ZC3H11D, BMS1P1, SLC5A2, RP11-395M19.1, IFT38, DNTTIP2,
STK33, CCDC125, RP11-62J1.3, ACOT11, PDE6C, URGCP, TPH2, SNTG1, RP11-32P22.1, DLEU1, CCDC144A, FOXD4L5, SGMS1, RPS4XP5, PGM3, RP11-152F13.10, USP7, RGS17P1, FAM228B, ZNF736, RPSAP33, LAMB4, TIGD1, TRAPPC3L, RP4-603I14.3,
RP11-359M6.2, PGBD2, FAM135B, ADAMTSL3, PDK4, CAPS2, PROX1, CMSS1, DPY19L2P2, DNALI1, IGFL4, MYLK3, REXO1L1P, LRRC8D, ZNF585B, FAM151B, PARGP1, SRPRB, KYNU, ZNF562, CFAP69, RFX6, TEX35, RP11-455G16.1, PRDM5,
LINC02898, MFSD6, ZNF280D, RBM17P4, RAB3IP, INTU, RP13-228J13.6, CCDC32, TPTEP1, FBXO15, SRD5A1, BET1, DIAPH2, CCDC122, PRDM7, SUMF1, SNRPGP4, RP1-76C18.1, WDPCP, GHRH, CCDC186, EMSY, FAM135A, CYB5R4, WDR93,
CCDC169, XX-CR54.1, LYARP1, MIPOL1, AC008072.1, ADAM32, ZNF841, BMS1P2, GPR137C, NXNL1, CYB5R5, NFIL3, ANKRD20A4P, ERLN, FSD2, CECR7, FIRRM, ADAM20, DYNAP, UQCC2, PCSK5, VWA5A, RPAP2, XRCC2, SARS1,
SLC22A25, EFCAB6, ZNF37A, RP11-226E21.4, ENPP5, RP11-453N18.1, EIF2B2, HTRA4, GOLGA5, MCPH1, LYRM7, ZNF37BP, GADL1, SZT2, UNC80, EML5, RP11-453E17.3, COPZ1, KANSL2, WTIP, RXYLT1, CCDC81, OPN1SW, KCNV1, C2orf15,
ALG11, VLDLR, FBXO24, ASB4, RP11-974F13.1, RP11-574M7.1, ANKRD36BP2, INO80C, ATG16L1, LDHAL6CP, ATF1, AL023806.1, TCAF2, NPAS2, ANKRD20A19P, CA5B, BMPR1AP2, CCDC87, SETMAR, KIAA2012, TACR2, ZNF518A, FBXO8, ZBTB6, INSL6,
ARSD, ROCK1P1, PRH1-PRR4, EFCAB3, ERVW-1, CLN5, RP11-749H20.3, SUOX, MSH3, TMC2, TMEM182, NOPCHAP1, TMEM212, CYP46A1, NEK1, FAM76B, BCL2L13, NPM1P39, SHISA9, DST, ZNF814, ANKRD18DP, NEDD4, FCRL5

Set: ZNF717 human tf ARCHS4 coexpression
